protein localization to membrane (GO:0072657)
Danio rerio, FishEnrichr library GO Biological Process 2018

Set type: genes annotated to a Gene Ontology biological process

Genes (51):
arl5a, rab3da, lin7b, zgc:112001, dag1, fcho2, tm9sf3, rnf121, lin7c, rab3ab, rab8a, pkp2, ttc7a, ankrd9, hycc1, rab13, tm9sf2, pdzd11, atp6ap1b, si:ch73-193i22, dlg3, rab8b, arl5c, rab3db, scrib,
erbin, lin7a, rab10, chrna1, tm9sf4, ovol1a, rab15, arl8, ank1b, dlg1b, dlg4b, rab3b, nherf1a, tm9sf1, pick1, nup155, ramp1, efr3bb, musk, inpp5ka, inpp5kb, ttc7b, rab3c, pigw, ramp2,
rab3aa
